peptidyl-proline dioxygenase activity
Pseudomonas aeruginosa PAO1, Gene Ontology annotations

Catalysis of the reaction: peptidyl L-proline + 2-oxoglutarate + O2 = peptidyl hydroxy-L-proline + succinate + CO2.

Identifier: GO:0031543
Parent terms: is a 2-oxoglutarate-dependent dioxygenase activity; is a catalytic activity, acting on a protein
Aspect: molecular function
Evidence codes: IBA biological aspect of ancestor

Genes annotated directly (1):
- PA0310 (hypothetical protein): enables, IBA
